microRNA set: PPP1R12A
Species: Homo sapiens
Database: miEAA, miRTarBase mature

microRNAs (35):
- hsa-miR-10a-5p
- hsa-miR-1179
- hsa-miR-1207-5p
- hsa-miR-1271-5p
- hsa-miR-182-5p
- hsa-miR-192-5p
- hsa-miR-215-5p
- hsa-miR-30a-5p
- hsa-miR-30b-5p
- hsa-miR-30c-5p
- hsa-miR-30d-5p
- hsa-miR-30e-5p
- hsa-miR-3616-3p
- hsa-miR-3662
- hsa-miR-448
- hsa-miR-4645-3p
- hsa-miR-4736
- hsa-miR-4761-3p
- hsa-miR-4763-3p
- hsa-miR-4777-5p
- hsa-miR-5007-3p
- hsa-miR-518d-5p
- hsa-miR-518e-5p
- hsa-miR-518f-5p
- hsa-miR-519a-5p
- hsa-miR-519b-5p
- hsa-miR-519c-5p
- hsa-miR-520c-5p
- hsa-miR-522-5p
- hsa-miR-523-5p
- hsa-miR-526a-5p
- hsa-miR-5700
- hsa-miR-7150
- hsa-miR-93-3p
- hsa-miR-96-5p
